Organism: Homo sapiens
Source: Enrichr library Jensen TISSUES
Set type: genes or proteins expressed in a tissue or cell type
Resource: http://tissues.jensenlab.org/

Genes (121):
ACE, ACVRL1, ADM, AGTR1, AGTR2, AKT1, ALB, ANGPT2, ANPEP, ANTXR1, APLN, APOE, AVP, BMPR2, CA4, CA9, CALCRL, CAV1, CCL2, CD248, CD34, CDH5, CLDN5, COL18A1, CRP,
CXCL12, CXCR4, CYBA, CYBB, DECR1, DLL4, EDN1, EDN3, EDNRA, EDNRB, EFNB2, ELN, ENG, ENTPD1, EPHA2, EPHB4, ESAM, F3, FGF2, FLT1, FLT4, FZD4, GJA4, GJA5, HBA1,
HIF1A, HMOX1, HTR7, ICAM1, IGF1, IL1B, IL6, INS, ITGAM, JAG1, KANTR, KDR, KNG1, LYVE1, MAPK3, MCAM, MMP2, MMP9, NDP, NOS1, NOS3, NOTCH1, NOTCH4, NOX1, NOX4,
NPPC, NPS, NPY, NRP1, PDE5A, PDGFB, PDGFRB, PDPN, PGF, PLAT, PLXND1, PPARG, PROM1, PROX1, PTGIR, PTGS2, PTPRC, REN, RGS5, RHOA, ROBO4, RTN4R, SELE, SELL, SELP,
SERPINE1, SOD3, SOX18, TAC1, TEK, TGFB1, THBD, THBS1, TIE1, TNF, TP53, TSPAN12, TYMP, VCAM1, VEGFA, VEGFB, VEGFC, VEGFD, VIP, VWF, XK

Set: Vasculature
